Organism: Caenorhabditis elegans
Source: Alliance of Genome Resources curated wild-type expression

Genes expressed here (2):
- egl-18 (Putative transcription factor egl-18): (Nematoda Life Stage, in situ reporter) PMID:11532911
- elt-6 (Transcription factor elt-6): (Nematoda Life Stage, in situ reporter) PMID:11532911

Structure: ABalppppapp
embryonic cell
Identifier: WBbt:0006275
Parent terms: is a apoptotic cell; is a embryonic cell
